Organism: Rattus norvegicus
Source: Rat Genome Database disease ontology annotations
Evidence codes: ISO sequence orthology

Genes annotated directly (1):
- Coq7 (coenzyme Q7, hydroxylase): ISO from OMIM; ISO from ClinVar PMID:25741868

Disease: autosomal recessive distal hereditary motor neuronopathy 9
An autosomal recessive distal hereditary motor neuronopathy characterized by juvenile onset of distal muscle weakness and atrophy, resulting in gait difficulties and that has material basis in homozygous or compound heterozygous mutation in the COQ7 gene on chromosome 16p12.
Identifier: DOID:0081428
Synonyms: distal hereditary motor neuropathy, autosomal recessive 9; HMNR9
Parent terms: is a autosomal recessive distal hereditary motor neuronopathy
